# Natural killer cell, Central nervous system

Organism: Mus musculus
Source: CellMarker 2.0
Tissue: Central nervous system
Condition: normal

Marker genes (1):
- Klrk1 (killer cell lectin-like receptor subfamily K, member 1): experiment (PMID 35051311)

Cell Ontology: CL:0000623
Papers: A spatial and cellular distribution of rabies virus infection in the mouse brain revealed by fMOST and single-cell RNA sequencing. Clinical and translational medicine 2022 (PMID 35051311)
